Organism: Homo sapiens
Source: Harmonizome dataset CCLE Cell Line Gene Expression Profiles
Set type: cell line
Association: gene-cell line associations by differential expression of gene across cell lines
Measurement: gene expression by microarray

High expression (447):
IGLV3-10, LOC401463, GRM3, OR1F2P, HRC, NLRP9, HYCC1, EVI2A, TLCD5, SEL1L, BANK1, TOR2A, PDIA6, USP2, LEFTY2, STK17B, FGFR3, MAP3K19, ABCD2, EDEM3, GAS2, DENND1B, DEFB129, UBIAD1, CATSPERD,
NKX3-2, SRPRB, KRTCAP2, NPBWR2, CRISP1, ZC2HC1B, DDOST, RNASEH2C, TOMM40L, SFXN4, CUL1, MTDH, NPHS1, SF3B2, TTN, MANEA, ARPC5L, PTP4A3, NSD2, CDK14, KIAA1217, TMC6, ANKRD18A, SRM, SDF4,
SMCR5, FLNB-AS1, CYP2C19, TUT7, LINC00299, EYS, GABRG1, SCGB1D1, ALDH1L2, ADGRE3, DISP3, LOC285819, TAAR9, FKBP11, CC2D2B, PRDM1, AGA, DEPTOR, GHDC, UFSP2, TKTL2, LOC100499194, SEPTIN4, ATOSA, SLC2A4,
LOC646762, H2AC15, MYDGF, OR51I2, OR2B3, RAB33A, INTS12, AMPD1, PRSS1, SPATA24, TAS1R2, TNFRSF17, LOC100128374, RNASE11, CABP5, SEC24A, WFDC8, FKBP2, MACROD2, PPIB, JCHAIN, LOC157273, CLEC2B, CD320, SRPK2,
PAQR6, ACBD3, MEI1, EIF2AK3, CHAC2, AGK, HOMER3, RAB36, MGAT2, SLC38A5, DPH6, ME2, OR2K2, INHBE, NME9, ADAM22, MPV17L2, SLC25A42, TXNDC11, KLF13, SLC22A9, PHKA1-AS1, HBD, UMODL1-AS1, OTOS,
ANP32D, B4GALT3, ARX, LIME1, LCT, RNF103, SIL1, FANCF, ATP13A1, TMEM161A, IL6R, NOXRED1, MMACHC, HADH, HAX1, UFC1, PARM1, TMEM207, ALG8, CHST12, JTB, HAGH, PHIP, ANAPC5, IL22RA2,
GPRC5D, TSEN15, CCDC110, KLHDC4, PRDX4, RPN1, DERL3, HSPA4L, MFAP3L, C11orf40, IFNA2, IFI27L1, ALG3, LINC01023, LOC100507391, LOC100505918, ZBP1, RORA, YIF1A, BMP8B, GUSBP5, PRDM13, KRTAP3-3, DPYS, ANKRD53,
DNAJC3, TMEM70, DMTF1, CISD2, LINC00550, MRPS33, RAD9A, KLK4, IFNA8, INPP4A, HERPUD1, SPANXA2-OT1, TAS2R9, NAP1L2, ITM2C, LOC400794, LCORL, MIR9-2HG, LOC100294362, ERP29, NCAN, MYOM2, LRRC14, ZCCHC8, TMEM235,
PLAGL2, SSR2, MUCL3, CCDC39, LYRM4, ATF6, IGLL3P, ST3GAL6, DNPH1, SYVN1, PRSS3P2, KAT2A, SNX18, FGF21, CLEC4G, BMP6, PDZRN4, ELMOD2, C11orf71, ENAM, PHYKPL, HCRT, CLN6, SURF1, PPOX,
ASB15, UTP3, UBE2J1, HSPBAP1, MPP4, OR8D2, LY9, ACAT1, SPCS3, DBIL5P2, KRT76, CNNM2, PIGM, MYF6, TEX14, DNAJB9, GABRQ, PPA2, CETN1, DCC, TRAM1, PRLHR, SND1, IQCF4P, MYBPC2,
HYOU1, CD48, WDR45, NACA2, SLC35B1, HMGB4, PHC3, SLC6A5, SEC61B, KCNK12, LOC100507562, TMED3, SUB1, CASP3, FDXACB1, NDUFB1, DNAJB11, PLD4, TP53INP1, CDR1, MTMR10, PET100, STBD1, KLF2, PHF19,
GUSBP11, PLAC4, PRDM5, GANC, PSG11, FIBP, CRYBG3, CTSO, LOC339166, OTUD6B, MLLT3, RSBN1L, CYP4A11, POLR1G, PIM2, EMC7, NRG3, NADK2, MAN2A1, GPT2, KRTAP11-1, LINC00485, NAGPA, ACER1, TSHR,
LINC00112, SPATS2, OLIG3, TIGD2, LOC100507201, TENT5C, GPRIN3, PRADC1, TTTY11, SRD5A3, ZBTB38, SPIN3, PRKD3, SLAMF7, IGLV3-25, LRTM3, ZNF32-AS3, TAF4B, SLC25A45, FAM89B, TADA2B, TOR3A, RTL5, RELN, CYP26A1,
LINC00347, NOPCHAP1, UBXN2B, SSR4, CCT6B, CPEB2, NUP210L, SECISBP2, SLC33A2, DUSP22, AGXT2, MMP16, PDIA4, CSPP1, PDIA5, MZB1, ZFYVE28, SNAPIN, TTTY12, RPN2, UBA5, TEX11, CSHL1, OCIAD1, TMC8,
LCN8, BCKDHA, IL27RA, NIPAL2, TMEM175, LOC100129104, YY1AP1, SPINK2, PLXNC1, KIF21B, AASDHPPT, ENPP6, FCAMR, INSR, MAGEC3, SIRT4, USP7, HRG, ALKBH2, EVI2B, LINC00615, LINC02909, SPCS1, HBB, TIMM13,
NAAA, ZNF275, ZNF587B, CHRNA2, RRS1, H2AZ1, MEF2C, TXNDC15, LOC286178, TTC17, TMEM129, FOXE3, PUS7L, CLDN20, BUD23, EPRS1, FAM182B, ATRAID, FREM3, TMEM74B, LOC253044, LCMT2, OR1A1, ATP1A2, OR5K1,
DKFZp451B082, TAAR2, LOC148696, ADA, ORMDL2, MRPL20, C9, ELAC1, LOC100507654, BET1, LINC00314, CHID1, AFF1, ABHD3, ADCK1, CTAGE11P, PANK4, GNG7, ACSBG2, EQTN, C21orf91, EAF2, PLEKHH3, SCAMP3, ABHD14A,
BRAF, SLC43A1, SSR1, TMEM258, PDLIM3, ZNHIT2, ZNRD2, CCDC32, BHLHE22, PEX5L-AS2, TLR7, PARK7, ETNPPL, HMGN3, HRK, TNFRSF18, GPX5, RNF19A, ITPK1-AS1, TIMM8B, GUCY1A1, KPTN

Low expression (155):
RNF6 CDK8 PISD RASD2 LPAL2 STAT1 RB1 CDKN1B LRRC42 AMMECR1L UBL3 CCDC93 STAG2 JOSD1 MEP1A WASF2 MLF2 PLEKHA3 ACTR3 OLA1 COPS7A STK25 FURIN ASB1 ST13
PSMD14 UBAC2 LOC100268168 CMTM3 IL9 NECAB1 TMEM87B LOC100507513 BIRC2 APAF1 C1orf52 TREH CTTNBP2NL USP33 ANKRD35 ACTR6 PRRT3 DCUN1D3 MYO9A ZNF846 PTPN23 LIMS1 LIMA1 FLNB IGF2-AS
MIGA1 HYAL3 SIGLEC5 IFT25 ANKRD54 DOCK7 IFNGR1 HEATR5A PCGF2 SANBR ZNF436 C8orf82 DDAH2 DYRK2 SERAC1 HACD3 OXSR1 TMEM44 CSRNP1 MID1IP1 PRODH SGPP1 BCL10 KIAA0753 RNASEH2A
EIF2S1 SEC14L5 TCF7L2 PPP1R18 RIPPLY3 BLZF1 LASP1 SPDYA PPIL4 FGGY HOXA6 PACSIN2 EDN3 ABCA8 KCNT1 LY6D ANXA9 MMADHC NR1H3 MYH1 LINC00102 TAS2R14 ANKMY2 POGLUT3 NCKAP5L
HOXD3 ASPRV1 GNAI3 ATP6V1D MED15 BMPR2 ZP1 ZNF501 DCAF17 RNF213 SAT2 SNX6 ATN1 TFCP2 FGD5-AS1 SLC25A29 CAP1 BRAT1 PRKCD LINC00515 PRDM4 MAP3K6 CTNNB1 FAM177A1 ZNF442
RTEL1-TNFRSF6B SIX5 CYP26B1 TUBB3 LCAT GORASP1 MLLT11 THAP4 BAZ2B EPHB4 DENND5A RTKN USP24 HOXA-AS3 PPM1F LRRFIP2 PPFIBP1 GNG5 MTMR3 POU2F3 PITPNB RAC1 ZNF473CR LOC100507547 FAM168B
GNB1L PTK2 DCAF5 VAT1 ATP6V1E1

Set: KMS28BM
cell line derived from haematopoietic_and_lymphoid_tissue (Cancer Cell Line Encyclopedia)
